GO term: endosome to plasma membrane protein transport
Species: Drosophila melanogaster
Database: Gene Ontology annotations
Description: The directed movement of proteins from the endosome to the plasma membrane in transport vesicles.
Identifier: GO:0099638
Parent terms: is a intracellular protein transport; is a endocytic recycling; is a establishment of protein localization to plasma membrane; is a protein localization to plasma membrane
Child terms with annotated genes: neurotransmitter receptor transport, endosome to plasma membrane (2)
Aspect: biological process
Evidence codes: IBA biological aspect of ancestor; IMP mutant phenotype

Genes annotated directly (3):
- Rab35 (Rab35): involved in, IMP PMID:20065041
- Vps26 (Vacuolar protein sorting 26): involved in, IMP PMID:30176986
- Vps35 (Vacuolar protein sorting 35): involved in, IMP PMID:30176986; IBA

Further genes annotated to more specific terms (2):
Grip, scrib
